Gene set: abnormal pharyngeal arch development
Species: Mus musculus (genes given as human orthologs)
Database: Harmonizome dataset MPO Gene-Phenotype Associations
Description: abnormal formation of the of the transient structures of the embryo that develop into regions of the head, neck and ears (Mammalian Phenotype Ontology, MP_0010395)
Link: http://www.informatics.jax.org/searches/Phat.cgi?id=MP:0010395
Set type: phenotype
Association: gene-phenotype associations from phenotyping studies of knockout mice
Measurement: association by various assays depending on phenotype

Genes (8):
- MBD4 (methyl-CpG binding domain 4, DNA glycosylase)
- IFT122 (intraflagellar transport 122)
- RSPO2 (R-spondin 2)
- PRDM1 (PR/SET domain 1)
- HAND1 (heart and neural crest derivatives expressed 1)
- ABI1 (abl interactor 1)
- MAFB (MAF bZIP transcription factor B)
- RIPPLY3 (ripply transcriptional repressor 3)
